Organism: Homo sapiens
Source: Enrichr library DepMap CRISPR GeneDependency CellLines 2023
Set type: genes whose CRISPR knockout reduces the fitness of a cancer cell line
Resource: https://depmap.org/

Genes (523):
STRIP1 PRDM10 ZNF491 OR1E2 ABHD13 YPEL1 BARHL2 KMT2D TADA2A TROAP SDHAF1 NDUFA6 EMC1 NDUFB8 DNAJB6 NCKAP5L ARMH1 FERMT2 MRPL18 UBE2V1 RPL7L1 ZNF181 RNASEK DRG1 EEF1A1
TMEM178A KMT5B OR6C6 ARHGAP30 RPS2 TUBG2 PAX8 TRIM61 GGN AMY2A FOLH1 EHMT2 MAP3K10 RPL6 SETD5 ZFC3H1 SHLD2 ATP23 IMMT PAPPA EIF5B UFM1 UBA5 PALS2 PEX1
NME5 PARD3 DNAI7 USP46 TMEM147 MEX3A MRPL1 SLC25A5 DMKN TRIM9 TAFAZZIN NASP BTAF1 WAC CCDC6 ZNF793 ST13 ARHGEF5 PPP1R3E EXTL2 GMFG POFUT4 PCDHGB1 NPHS1 NDEL1
DEFB129 KLHL11 TSC22D2 UNC50 TEKT2 SLC39A10 LACTB KIAA1143 CSDE1 LEMD3 SMAD7 USP34 MRPS27 SCGB2A1 CPAMD8 AKIRIN1 VCL RBM10 DROSHA EXOC4 CHCHD5 MCIDAS EIF3L B4GALT3 ZNF486
ZNF217 CAST ZNG1A CHST8 MCCD1 LGALS7B BRCA1 FOXO3 TMEM41B PBRM1 SLC35D2 CDC25A FKBP1A SLC16A4 RELA UBC AKT2 OR4K1 MED10 AP4S1 CEP290 BRCA2 WDR70 YPEL3 USP18
CEACAM6 LGALS14 SLC30A7 MRPL48 LYRM2 TXNDC9 ZNF143 PTMS USP44 NPM1 PRKAG1 TSLIG3C ATP5ME XYLT2 SUGP2 CTDNEP1 LENG8 C2orf76 DUXA ENDOG MT2A BARD1 RABL2A METTL15 KRTAP4-3
SMG1 KRTDAP RDM1 PDS5A RPSA RYR1 ICE2 INTS10 C17orf75 ZC3H13 SMURF2 GPX8 BGLAP WDR36 EMC4 MT1X COMMD8 UQCC1 MRPL54 ME1 RILP HOXC10 FAM222B BLTP2 ARHGAP27
RFC1 PCNP DNAJA1 LRRC1 CLTCL1 NFE2L3 PYURF SCG5 PARD6B USP30 RAB1A RPS10 TOR2A H2AC7 MRE11 KLF16 DDX17 IST1 DHODH DCP2 UBE2H CKS2 ZFP36L2 APH1A MRPS28
EP300 KAT7 DIPK1A RNF181 MED7 SMIM7 MRPL19 SIX1 SUZ12 ZNF417 ATP5PO ANP32E UBE2S CASC3 PARL TMEM167A WT1 SCAF1 MEAF6 YTHDF2 MIX23 EPOP NUTM2A BNIP2 EXT2
ZFP36 TMX1 SPAG5 COCH BCL10 EID2 EIF1AY NCOA6 RPL21 BCL9 PNISR SOCS3 RPL36A NOA1 PYM1 MRPL50 MRPL9 KMT2B RAB21 PSENEN SLC19A2 WDR76 SEC22A INTS4 GTSE1
SINHCAF ASF1A SYNPO2L HDIP1 PUM1 PARN MEIOC GPATCH2 SNX1 EMC6 BRD2 RSPH9 COX5B FAM91A1 NSRP1 REV3L SNRPD3 SMAD6 MAPKAP1 UQCRB SCARF1 HAP1 ERCC4 RCN2 PDZD4
CSH2 SNTA1 DNAJC10 CFAP97D1 BNIP3 CAPNS1 H2BC18 CYFIP1 UCHL5 ARID2 H4C7 CNOT7 ACP7 TRAF6 COX6B1 OTOR YWHAZ MAJIN ZRANB2 DCAF10 C1QBP TEFM NME2 UBE2Q1 FBXL6
FAM229A TDG NUP35 PLEKHG2 ZFP69 RRN3 POLQ NDUFB4 RIF1 KIAA0586 BRI3 LRFN3 SPCS1 METTL23 CATSPERG RNF123 FAAP20 OR4N2 MARCHF9 ANKRA2 NCKAP1 ANKMY2 NDUFB1 PKN2 PRX
DAZL EPC1 GRAP KATNB1 SPRR1B TTC19 RPL15 UQCRQ SMG8 PRRC2A ERAL1 PTGES3 SMARCA4 LUC7L2 IKBKG IGFLR1 LSM14A APEX1 MMGT1 SELENOW LCE1F RPL23A KMT2A WDR88 CACNG2
MRPL58 PDCD5 SNRNP48 CIMAP3 SPINK14 RAB11A RPL13A WDR26 ARHGAP29 COIL RHOT1 OLA1 PDZD9 CCNE1 PPCS ZNF780B H2AC8 SLC25A28 RPL35A HJV ZNF593 ZNF687 IL18 EMC2 PRPF39
HK2 SEC62 RASGRP4 SNX32 HSBP1 RGS13 LGALS13 ASPM RANBP1 WDTC1 CLK2 MSL1 SHC3 ZDHHC18 BET1 C1orf56 FFAR2 C2orf68 COA5 STARD7 PIK3CB NDUFS2 ZNF658 IFT57 HEXIM1
MINDY2 SELENOK HNRNPUL2 METTL17 CCDC43 LCE2C SIRT2 GAL3ST4 GOSR1 APLP1 MIPOL1 COPRS ARMC5 HIKESHI PREPL LIN7C LY96 MZT2A ATP5MG PPP4R3A GOT2 CCNP FUBP1 RAD18 MRPL16
CARM1 GOLT1B SLC25A41 KRTAP21-1 CFH EEF1AKMT3 SUCLA2 MYRF HAPLN2 ZNF571 ATP5MK STXBP3 ISYNA1 SOWAHC SEC14L2 RBM15 MAP3K7 CCDC30 C19orf47 TCN1 HMGN1 STEAP2 MANF LRRC37B GTF2A1L
KRT8 AGBL3 PIGW COG6 SCNM1 FAAP24 BOLA3 PRORP CCDC93 ELF2 TSFM FFAR1 NISCH ARID1A UFC1 AP1G1 TBC1D10B NDUFA12 SMURF1 CEP85 ZNF14 SAMD4B SMCHD1 MAG BAP1
RICTOR CORO6 GNG5 KMT2E MTERF3 BTRC ARHGAP11A EDC4 SLFNL1 DIP2B ZNF782 ABHD15 WDR87 RNF103 NIT2 ZNF585A UBR5 MS4A6A LTB4R POGZ MED19 AGAP9 DLGAP5 ZBED11 MRPS31
CHTOP PRKRIP1 TRAPPC13 NDE1 FCGR1A TWF1 NDUFB6 RGL4 PTBP1 TACC3 UQCC3 ZNF569 H1-2 TIPRL NDUFAF4 FBXO42 SDHAF2 MAST2 NFU1 DERL2 SMS PRCC MEN1

Gene set: KLE
